# Nefazodone

Organism: Homo sapiens
Source: Harmonizome dataset HMDB Metabolites of Enzymes
Set type: metabolite
Association: protein-metabolite associations by manual literature curation
Measurement: association by literature curation

A triazole that has formula C25H32ClN5O2. (Chemical Entities of Biological Interest Ontology, CHEBI_7494)

Genes (14):
- CYP3A7 (cytochrome P450 family 3 subfamily A member 7)
- SLC6A3 (solute carrier family 6 member 3)
- ADRA1A (adrenoceptor alpha 1A)
- HTR1A (5-hydroxytryptamine receptor 1A)
- ADRA1B (adrenoceptor alpha 1B)
- SLC6A2 (solute carrier family 6 member 2)
- HTR2C (5-hydroxytryptamine receptor 2C)
- SLC6A4 (solute carrier family 6 member 4)
- CYP2D6 (cytochrome P450 family 2 subfamily D member 6 (gene/pseudogene))
- CYP3A5 (cytochrome P450 family 3 subfamily A member 5)
- ABCB1 (ATP binding cassette subfamily B member 1)
- ADRA2A (adrenoceptor alpha 2A)
- HTR2A (5-hydroxytryptamine receptor 2A)
- CYP3A4 (cytochrome P450 family 3 subfamily A member 4)

Link: http://www.hmdb.ca/metabolites/HMDB15280
